Disease: Decreased nerve conduction velocity
Species: Homo sapiens
Database: DisGeNET, all sources
UMLS: C1857640
Class: Finding

Score 0.3 or more (1):
ABHD12

Score 0.1 to 0.3 (57):
- ARSA (arylsulfatase A)
- KIF1A (kinesin family member 1A)
- LYST (lysosomal trafficking regulator)
- ERCC8 (ERCC excision repair 8, CSA ubiquitin ligase complex subunit)
- DNM2 (dynamin 2)
- ERCC3 (ERCC excision repair 3, TFIIH core complex helicase subunit)
- ERCC6 (ERCC excision repair 6, chromatin remodeling factor)
- FBN1 (fibrillin 1)
- GALC (galactosylceramidase)
- GJB1 (gap junction protein beta 1)
- HSD17B4 (hydroxysteroid 17-beta dehydrogenase 4)
- IGHMBP2 (immunoglobulin mu DNA binding protein 2)
- LTBP3 (latent transforming growth factor beta binding protein 3)
- MPZ (myelin protein zero)
- MT-CO1 (mitochondrially encoded cytochrome c oxidase I)
- MT-CO2 (mitochondrially encoded cytochrome c oxidase II)
- MT-CO3 (mitochondrially encoded cytochrome c oxidase III)
- MT-ND1 (mitochondrially encoded NADH dehydrogenase 1)
- MT-ND4 (mitochondrially encoded NADH dehydrogenase 4)
- MT-ND5 (mitochondrially encoded NADH dehydrogenase 5)
- MT-ND6 (mitochondrially encoded NADH dehydrogenase 6)
- MTRR (5-methyltetrahydrofolate-homocysteine methyltransferase reductase)
- MT-TF (mitochondrially encoded tRNA phenylalanine)
- MT-TH (mitochondrially encoded tRNA histidine)
- MT-TL1 (mitochondrially encoded tRNA leucine 1 (UUA/G))
- MT-TQ (mitochondrially encoded tRNA glutamine)
- MT-TS1 (mitochondrially encoded tRNA serine 1 (UCN))
- MT-TS2 (mitochondrially encoded tRNA serine 2 (AGU/C))
- MT-TW (mitochondrially encoded tRNA tryptophan)
- NEFL (neurofilament light chain)
- NEU1 (neuraminidase 1)
- OPA1 (OPA1 mitochondrial dynamin like GTPase)
- PDK3 (pyruvate dehydrogenase kinase 3)
- PEX6 (peroxisomal biogenesis factor 6)
- PRPS1 (phosphoribosyl pyrophosphate synthetase 1)
- PSAP (prosaposin)
- SBF1 (SET binding factor 1)
- SCN9A (sodium voltage-gated channel alpha subunit 9)
- SOX10 (SRY-box transcription factor 10)
- TPI1 (triosephosphate isomerase 1)
- VCP (valosin containing protein)
- CNTNAP1 (contactin associated protein 1)
- SUCLA2 (succinate-CoA ligase ADP-forming subunit beta)
- AIFM1 (apoptosis inducing factor mitochondria associated 1)
- ARHGEF10 (Rho guanine nucleotide exchange factor 10)
- MATR3 (matrin 3)
- FIG4 (FIG4 phosphoinositide 5-phosphatase)
- SLC25A15 (solute carrier family 25 member 15)
- NDRG1 (N-myc downstream regulated 1)
- NFASC (neurofascin)
- ATXN10 (ataxin 10)
- GDAP1 (ganglioside induced differentiation associated protein 1)
- RETREG1 (reticulophagy regulator 1)
- WNK1 (WNK lysine deficient protein kinase 1)
- MYH14 (myosin heavy chain 14)
- PNPT1 (polyribonucleotide nucleotidyltransferase 1)
- SAMD9L (sterile alpha motif domain containing 9 like)
